Phenotype: resistance to chemicals: decreased (S-nitrosoglutathione)
Species: Saccharomyces cerevisiae S288C
Database: Saccharomyces Genome Database phenotype annotations
Parent terms: is a resistance to chemicals: decreased

Genes whose perturbation gives this phenotype (2):
- YHB1 (flavohemoglobin): null, classical genetics PMID:19138101
- SFA1 (bifunctional alcohol dehydrogenase/S-(hydroxymethyl)glutathione dehydrogenase): null, classical genetics PMID:19138101
